# rab7a

Organism: Homo sapiens
Source: Harmonizome dataset GeneRIF Biological Term Annotations
Set type: biological term
Association: gene-biological term associations from literature-supported statements describing functions of genes
Measurement: association by literature curation

RAB7A, member RAS oncogene family. RAB family members are small, RAS-related GTP-binding proteins that are important regulators of vesicular transport. Each RAB protein targets multiple proteins that act in exocytic / endocytic pathways. This gene encodes a RAB family member that regulates vesicle traffic in the late endosomes and also from late endosomes to lysosomes. This encoded protein is also involved in the cellular vacuolation of the VacA cytotoxin of Helicobacter pylori. Mutations at highly conserved amino acid residues in this gene have caused some forms of Charcot-Marie-Tooth (CMT) type 2 neuropathies. [provided by RefSeq, Jul 2008] (NCBI Entrez Gene Database, 7879)

Genes (4):
KDR PRPH RAB5A RAB7A
